Organism: Homo sapiens
Source: Enrichr library PheWeb 2019
Set type: genes mapped to variants associated with a trait
Resource: http://pheweb.sph.umich.edu/

Genes (19):
PNPLA3 PLD5 NFIC LMNTD1 APOL2 BIVM-ERCC5 BLID HIP1 AC073528.1 ZC3H18 APBB1IP ERCC5 ADGRL4 GABRA6 SPSB1 CFAP77 NR3C2 CNTNAP2 CPT1A

Gene list: Other disorders of liver
